Gene set: Beta-D-Glucose
Species: Homo sapiens
Database: Harmonizome dataset HMDB Metabolites of Enzymes
Description: D-Glucopyranose with beta configuration at the anomeric centre. (Chemical Entities of Biological Interest Ontology, CHEBI_15903)
Link: http://www.hmdb.ca/metabolites/HMDB00516
Set type: metabolite
Association: protein-metabolite associations by manual literature curation
Measurement: association by literature curation

Genes (15):
- ADPGK (ADP dependent glucokinase)
- GALM (galactose mutarotase)
- GBA1 (glucosylceramidase beta 1)
- GBA3 (glucosylceramidase beta 3 (gene/pseudogene))
- GCK (glucokinase)
- GCKR (glucokinase regulator)
- GLB1 (galactosidase beta 1)
- H6PD (hexose-6-phosphate dehydrogenase/glucose 1-dehydrogenase)
- HK1 (hexokinase 1)
- HK2 (hexokinase 2)
- HK3 (hexokinase 3)
- HKDC1 (hexokinase domain containing 1)
- LCT (lactase)
- MGAM (maltase-glucoamylase)
- TREH (trehalase)
